Organism: Mus musculus
Source: Alliance of Genome Resources disease annotations
Evidence codes: IEA electronic annotation

Associated genes (1):
- Septin4 (septin 4): implicated via orthology, IEA based on SEPTIN4 (Hsa)

Disease: spermatogenic failure 99
A spermatogenic failure characterized by male infertility due to asthenoteratozoospermia with severely reduced sperm progressive motility, sperm with a thin midpiece, absence of the annulus, and disorganization of the mitochondrial sheath that has material basis in homozygous mutation in the SEPTIN4 gene (603696) on chromosome 17q22.
Identifier: DOID:0070728
Synonyms: SPGF99
Parent terms: is a autosomal recessive disease; is a spermatogenic failure
